Human papillomavirus 140 regulatory protein (gene: E2)
Homo sapiens, Enrichr library Virus-Host PPI P-HIPSTer 2020

Set type: human proteins that interact, or are predicted to interact, with a virus or viral protein
Resource: http://phipster.org/

Genes (33):
APP ARHGEF4 ATM BAG3 BRDT CD8A CDK2 CSNK2A1 CTNNB1 DIAPH1 EVL EZR FASLG FMNL1 FN1 GRB2 GSK3B HSP90AA1 LRRK2 SFN SRC SRPK2 STAT1 STAT3 VARS1
WASF1 YLPM1 YWHAB YWHAE YWHAG YWHAH YWHAQ YWHAZ
